Gene list: TG(18:3(6Z,9Z,12Z)/20:5(5Z,8Z,11Z,14Z,17Z)/22:2(13Z,16Z))
Species: Homo sapiens
Database: Harmonizome dataset HMDB Metabolites of Enzymes
Link: http://www.hmdb.ca/metabolites/HMDB53213
Set type: metabolite
Association: protein-metabolite associations by manual literature curation
Measurement: association by literature curation

Genes (34):
- APOA1 (apolipoprotein A1)
- APOA4 (apolipoprotein A4)
- APOA5 (apolipoprotein A5)
- APOB (apolipoprotein B)
- APOC3 (apolipoprotein C3)
- APOE (apolipoprotein E)
- CD36 (CD36 molecule (CD36 blood group))
- CEL (carboxyl ester lipase)
- CES1 (carboxylesterase 1)
- CETP (cholesteryl ester transfer protein)
- CPT1A (carnitine palmitoyltransferase 1A)
- CPT1B (carnitine palmitoyltransferase 1B)
- CPT2 (carnitine palmitoyltransferase 2)
- DGAT1 (diacylglycerol O-acyltransferase 1)
- DGAT2 (diacylglycerol O-acyltransferase 2)
- LIPA (lipase A, lysosomal acid type)
- LIPC (lipase C, hepatic type)
- LIPE (lipase E, hormone sensitive type)
- LIPF (lipase F, gastric type)
- LIPG (lipase G, endothelial type)
- LPL (lipoprotein lipase)
- MGLL (monoglyceride lipase)
- MOGAT1 (monoacylglycerol O-acyltransferase 1)
- MOGAT2 (monoacylglycerol O-acyltransferase 2)
- MOGAT3 (monoacylglycerol O-acyltransferase 3)
- MTTP (microsomal triglyceride transfer protein)
- P4HB (prolyl 4-hydroxylase subunit beta)
- PLB1 (phospholipase B1)
- PNLIP (pancreatic lipase)
- PNLIPRP1 (pancreatic lipase related protein 1)
- PNLIPRP2 (pancreatic lipase related protein 2 (gene/pseudogene))
- PNPLA3 (patatin like domain 3, 1-acylglycerol-3-phosphate O-acyltransferase)
- PNPLA4 (patatin like domain 4, phospholipase and triacylglycerol lipase)
- SLC27A1 (solute carrier family 27 member 1)
